positive regulation of transcription elongation by RNA polymerase II
Candida parapsilosis CDC317, Gene Ontology annotations

Any process that activates or increases the frequency, rate or extent of transcription elongation, the extension of an RNA molecule after transcription initiation and promoter clearance by the addition of ribonucleotides, catalyzed by RNA polymerase II.

Identifier: GO:0032968
Synonyms: positive regulation of RNA elongation from RNA polymerase II promoter; positive regulation of transcription elongation from RNA polymerase II promoter
Parent terms: is a positive regulation of DNA-templated transcription, elongation; is a regulation of transcription elongation by RNA polymerase II; is a positive regulation of transcription by RNA polymerase II
Regulates: positively regulates transcription elongation by RNA polymerase II
Aspect: biological process
Evidence codes: IEA electronic annotation

Genes annotated directly (2):
- ESS1 (peptidylprolyl isomerase): acts upstream of or within, IEA
- TFG1 (transcription factor IIF subunit): acts upstream of or within, IEA
